Disease: acquired immunodeficiency syndrome
Species: Rattus norvegicus
Database: Alliance of Genome Resources disease annotations
Description: A Human immunodeficiency virus infectious disease that results in reduction in the numbers of CD4-bearing helper T cells below 200 per microliter of blood or 14% of all lymphocytes thereby rendering the subject highly vulnerable to life-threatening infections and cancers, has material basis in Human immunodeficiency virus 1 (Lentivirus humimdef1) or Human immunodeficiency virus 2 (Lentivirus humimdef2), which are transmitted by sexual contact, transmitted by transfer of blood, semen, vaginal fluid, pre-ejaculate, or breast milk, transmitted by congenital method, and transmitted by contaminated needles. Opportunistic infections are common in people with AIDS.
Identifier: DOID:635
Synonyms: acquired immune deficiency; Acquired Immune Deficiency Syndrome; Acquired Immuno Deficiency Syndrome; Acquired Immunodeficiency Syndromes; acquired immuno-deficiency syndromes; acquired immunologic deficiency syndrome
Parent terms: is a human immunodeficiency virus infectious disease; is a Slow Virus Diseases
Evidence codes: IEA electronic annotation

Associated genes (26):
- Abcb1a (ATP binding cassette subfamily B member 1A): implicated via orthology, IEA based on ABCB1 (Hsa)
- Abcb1b (ATP-binding cassette, sub-family B member 1B): implicated via orthology, IEA based on ABCB1 (Hsa)
- Arhgap44 (Rho GTPase activating protein 44): implicated via orthology, IEA based on ARHGAP44 (Hsa)
- Bst2 (bone marrow stromal cell antigen 2): implicated via orthology, IEA based on BST2 (Hsa)
- Ccl4 (C-C motif chemokine ligand 4): implicated via orthology, IEA based on CCL4 (Hsa)
- Cd209a (CD209a molecule): implicated via orthology, IEA based on CD209 (Hsa)
- Cd209al1 (CD209a molecule like 1): implicated via orthology, IEA based on CD209 (Hsa)
- Cd209al3 (CD209a molecule like 3): implicated via orthology, IEA based on CD209 (Hsa)
- Cd209c (CD209c molecule): implicated via orthology, IEA based on CD209 (Hsa)
- Cd209d (CD209d molecule): implicated via orthology, IEA based on CD209 (Hsa)
- Cd209e (CD209e molecule): implicated via orthology, IEA based on CD209 (Hsa)
- Cd209el1 (CD209e molecule like 1): implicated via orthology, IEA based on CD209 (Hsa)
- Cd4 (Cd4 molecule): marker via orthology, IEA based on CD4 (Hsa)
- Cd68 (Cd68 molecule): marker via orthology, IEA based on CD68 (Hsa)
- Cd8a (CD8 subunit alpha): marker via orthology, IEA based on CD8A (Hsa)
- Ercc2 (ERCC excision repair 2, TFIIH core complex helicase subunit): implicated via orthology, IEA based on ERCC2 (Hsa)
- Ido1 (indoleamine 2,3-dioxygenase 1): marker via orthology, IEA based on IDO1 (Hsa)
- Igf2 (insulin-like growth factor 2): marker via orthology, IEA based on IGF2 (Hsa)
- Kir3dl1 (killer cell immunoglobulin like receptor, three Ig domains and long cytoplasmic tail 1): implicated via orthology, IEA based on KIR2DL1 (Hsa); IEA based on KIR3DS1 (Hsa)
- Klrk1 (killer cell lectin like receptor K1): marker via orthology, IEA based on KLRK1 (Hsa)
- Ncr1 (natural cytotoxicity triggering receptor 1): marker via orthology, IEA based on NCR1 (Hsa)
- Ncr3 (natural cytotoxicity triggering receptor 3): marker via orthology, IEA based on NCR3 (Hsa)
- RT1-CE16 (RT1 class I, locus CE16): implicated via orthology, IEA based on HLA-A (Hsa)
- Tnf (tumor necrosis factor): marker via orthology, IEA based on TNF (Hsa)
- Tnfrsf1a (TNF receptor superfamily member 1A): marker via orthology, IEA based on TNFRSF1A (Hsa)
- Tnfrsf1b (TNF receptor superfamily member 1B): marker via orthology, IEA based on TNFRSF1B (Hsa)
